# axonemal central pair

Organism: Sus scrofa
Source: Gene Ontology annotations
Aspect: cellular component
Evidence codes: IEA electronic annotation

Part of the axoneme consisting of the inner two microtubule doublets of the 9+2 axoneme occurring in most motile cilia.

Genes annotated directly (1):
- CCDC13 (coiled-coil domain containing 13): is active in, IEA

Identifier: GO:0097540
Synonyms: axonemal microtubule central pair; axoneme central pair; axoneme microtubule central pair
Parent terms: is a cellular anatomical structure; part of axonemal central apparatus
